endometrioid ovary carcinoma
Homo sapiens, Harmonizome dataset DISEASES Text-mining Gene-Disease Association Evidence Scores

Set type: disease
Association: gene-disease associations from automated text-mining of biomedical literature
Measurement: association by text-mining

Genes (33):
PPP2R1A, SERPINB11, ARID1A, SPOCK2, SEMA3E, PLXND1, POLE, PPP2R1B, EMP2, SERPINB5, BCAM, PTEN, ETV5, TP53, MSH3, REEP5, AURKA, ZEB2, WT1, IGFBP3, ZEB1, HNF1B, GSTM2, ESR1, PTPA,
CTNNB1, RUNX1, MSH6, PIK3CA, KRAS, GSTP1, SPP1, PROM1
